CPD000059133
Homo sapiens, DSigDB

Evidence: PubChem bioassay activity

Targets (15):
- IDH1 (isocitrate dehydrogenase (NADP(+)) 1): Potency 20.5962 uM
- MLLT3 (MLLT3 super elongation complex subunit)
- RAD52 (RAD52 DNA repair protein)
- ATXN2 (ataxin 2): Potency 25.1189 uM
- GMNN (geminin DNA replication inhibitor): Potency 23.1093 uM
- DRD1 (dopamine receptor D1)
- MAP4K2 (mitogen-activated protein kinase kinase kinase kinase 2)
- KCNQ1 (potassium voltage-gated channel subfamily Q member 1)
- DRD2 (dopamine receptor D2)
- BAZ2B (bromodomain adjacent to zinc finger domain 2B): Potency 35.4813 uM
- CHRM4 (cholinergic receptor muscarinic 4)
- PLA2G7 (phospholipase A2 group VII)
- APAF1 (apoptotic peptidase activating factor 1)
- UBE2N (ubiquitin conjugating enzyme E2 N)
- DRD3 (dopamine receptor D3)
